rDNA heterochromatin (GO:0033553)
Mus musculus, miEAA, GO Annotations indirect mature

microRNAs (19):
mmu-miR-146b-5p, mmu-miR-200a-3p, mmu-miR-199a-5p, mmu-miR-138-5p, mmu-miR-324-3p, mmu-miR-22-3p, mmu-miR-1199-5p, mmu-miR-29b-3p, mmu-miR-195a-5p, mmu-miR-3473c, mmu-miR-125b-5p, mmu-miR-9-5p, mmu-miR-1934-5p, mmu-miR-362-3p, mmu-miR-217-5p, mmu-miR-7b-5p, mmu-miR-204-5p, mmu-miR-34a-5p, mmu-miR-329-3p
